microRNA set: GALNT13
Species: Homo sapiens
Database: miEAA, NPInter mature

microRNAs (39):
- hsa-miR-1244
- hsa-miR-3123
- hsa-miR-577
- hsa-miR-1267
- hsa-miR-590-3p
- hsa-miR-633
- hsa-miR-30a-3p
- hsa-miR-2116-3p
- hsa-miR-548l
- hsa-miR-4277
- hsa-miR-302b-3p
- hsa-miR-3163
- hsa-miR-4287
- hsa-miR-455-3p
- hsa-miR-935
- hsa-miR-367-3p
- hsa-miR-582-3p
- hsa-miR-30d-3p
- hsa-miR-383-5p
- hsa-miR-302d-3p
- hsa-miR-26a-1-3p
- hsa-miR-20a-3p
- hsa-miR-630
- hsa-miR-218-1-3p
- hsa-miR-211-5p
- hsa-miR-382-3p
- hsa-miR-4252
- hsa-miR-891b
- hsa-miR-629-3p
- hsa-miR-505-3p
- hsa-miR-1303
- hsa-miR-204-5p
- hsa-miR-636
- hsa-miR-26a-2-3p
- hsa-miR-548n
- hsa-miR-30e-3p
- hsa-miR-589-3p
- hsa-miR-1282
- hsa-miR-1193
